# G26403SG

Organism: Homo sapiens
Source: Enrichr library GlyGen Glycosylated Proteins 2022
Set type: proteins carrying a glycan
Resource: https://www.glygen.org/

Genes (22):
- APOD (apolipoprotein D)
- APOH (apolipoprotein H)
- BGN (biglycan)
- CGA (glycoprotein hormones, alpha polypeptide)
- CSN1S1 (casein alpha s1)
- DCN (decorin)
- ENTPD2 (ectonucleoside triphosphate diphosphohydrolase 2)
- FMOD (fibromodulin)
- HAVCR2 (hepatitis A virus cellular receptor 2)
- HP (haptoglobin)
- KLK3 (kallikrein related peptidase 3)
- KNG1 (kininogen 1)
- LAMP2 (lysosome associated membrane protein 2)
- LHB (luteinizing hormone subunit beta)
- LTF (lactotransferrin)
- LUM (lumican)
- PIGR (polymeric immunoglobulin receptor)
- PIP (prolactin induced protein)
- PROM1 (prominin 1)
- PTGDS (prostaglandin D2 synthase)
- SERPINA1 (serpin family A member 1)
- UMOD (uromodulin)
